Organism: Homo sapiens
Source: miEAA, GO Annotations indirect mature

microRNAs (56):
hsa-miR-106b-5p, hsa-miR-1206, hsa-miR-1249-3p, hsa-miR-1266-3p, hsa-miR-1277-5p, hsa-miR-132-3p, hsa-miR-212-3p, hsa-miR-218-5p, hsa-miR-3149, hsa-miR-329-3p, hsa-miR-362-3p, hsa-miR-424-5p, hsa-miR-449b-3p, hsa-miR-4502, hsa-miR-4530, hsa-miR-4691-3p, hsa-miR-5000-5p, hsa-miR-500b-3p, hsa-miR-548a-5p, hsa-miR-548ab, hsa-miR-548ad-5p, hsa-miR-548ae-5p, hsa-miR-548ak, hsa-miR-548am-5p, hsa-miR-548ao-5p,
hsa-miR-548ap-5p, hsa-miR-548aq-5p, hsa-miR-548ar-5p, hsa-miR-548as-5p, hsa-miR-548au-5p, hsa-miR-548av-5p, hsa-miR-548ax, hsa-miR-548ay-5p, hsa-miR-548b-5p, hsa-miR-548bb-5p, hsa-miR-548c-3p, hsa-miR-548c-5p, hsa-miR-548d-5p, hsa-miR-548h-5p, hsa-miR-548i, hsa-miR-548j-5p, hsa-miR-548k, hsa-miR-548o-5p, hsa-miR-548w, hsa-miR-548y, hsa-miR-5585-5p, hsa-miR-559, hsa-miR-561-3p, hsa-miR-568, hsa-miR-5692a,
hsa-miR-6516-3p, hsa-miR-7849-3p, hsa-miR-8054, hsa-miR-8068, hsa-miR-8485, hsa-miR-944

microRNA set: neural tube patterning (GO:0021532)
